# Ikzf1 (IKAROS family zinc finger 1) (part 1 of 4)

Organism: Mus musculus
Source: TFLink, small- and large-scale evidence

Targets (12844):
Sult5a1, Hnrnpul1, Nfu1, Dynlt3, Zfp41, Ttc14, Nfix, Iqch, Ythdf1, Noc2l, Ppm1j, Zfp282, Apaf1, Trgj4, Wdfy1, Nrm, Isoc2b, Wdr93, Pdlim2, Ankrd44, L3mbtl2, Scrn2, Wbp4, Tcaim, Fgd5,
Abcf1, Ccl6, Il4ra, Micall2, Spc24, Emb, Nppb, Msantd1, Ywhae, Zfp260, Atg13, Ap4m1, Tmem97, Sinhcaf, Timmdc1, Cerkl, Ppif, Naa15, Tbkbp1, Cyp27a1, Gm266, Gdi1, Bckdk, Mettl13, Pkia,
Mtf2, Sh2d1a, Eef1e1, Wdr33, Aldh4a1, Ints14, Slk, Osgepl1, Mtfr1l, Atp2b1, Dlgap5, Relch, Zfas1, Cct5, Fgf9, Pip5kl1, Manba, Fbxo21, Cnih4, Ctsl, Coa5, Wdr70, B4galnt3, Lrp4, Brcc3,
Cerk, Abcd3, Rpgrip1l, Ddx54, Fam161a, Glod4, Trpv4, Dync2h1, Tmem63b, Cby1, Atf3, Hspa1l, Clec4a3, Blvra, Washc1, Lrrc32, Tnfaip2, Axin1, Defb30, Zgpat, Nemp2, Mcm3, Ak8, Iqub, Nppc,
Gm13889, Svbp, Nsmf, Psd, Slc1a4, Fjx1, Pan2, Glp1r, Deptor, St6galnac6, Itpkb, Harbi1, Mei4, Dmac2, Cmtm8, Vac14, Lrrcc1, Cd70, Fastkd1, Pja2, Gatad1, Lrriq3, Mrpl12, Zfp866, Lars1,
Gimap8, Cyp2j6, Pdhx, Tigd5, Atp5f1e, Scgb3a1, Herc6, Abhd6, Zfp160, Ebpl, Polh, Atp5mg, Usp21, Zfp846, Akt3, Lta, Frmd4b, Ndel1, Ptcd1, Wipf2, Scel, Lin7c, Klhdc3, Trmt11, Gstp3,
Arl6ip4, Ache, Nsg2, Slc22a8, Bpnt2, Pkd1, Mx2, Il17rb, Tm2d1, Trmt10a, Ift54, Psmc4, Dmpk, Dexi, Phlda1, Ppp2r5d, Traj18, Cnn3, Gm525, Lpcat1, Ticrr, Galnt10, Sigmar1, Tgm2, Fgfr2,
Dyrk4, Trbj2-4, Timm8b, Cep250, Ppm1g, Brd1, Prodh2, Slc25a17, Leng1, Fhod1, Neil3, Lyplal1, Kif1c, Cd300lb, Cdc23, Otulin, Kbtbd2, Ccny, Kctd5, Rmi1, Scg2, Poglut2, Arl13b, Rnf123, 6030452D12Rik,
Ggh, Nars1, Lipn, Pex19, Tbc1d14, Ap2s1, Lmo4, Ccni, Kdm4c, Gabpb2, Ndrg1, Mtfp1, Yju2, Snap23, Mgme1, Msmo1, Tfdp2, Klc3, Srr, Pold1, Rragd, Abr, Taf1d, Ndufv3, Thy1,
Kcp, Clip1, Rnf111, Sec24a, Yme1l1, Tmem161a, Erg28, Inpp5d, Matn3, Pnrc2, Prpf38b, Elmod3, Zcchc18, Cox19, Tsr3, Asph, Aifm1, Ric8a, Ppip5k1, Akr1a1, Tmem50a, Whrn, Amer1, Gm21738, Mrpl1,
Spata2, Zfp516, Map4k5, Mbip, Sdha, Rnf10, Oaz2, Stat6, Jade2, Uba1, Rhno1, Heatr4, Phlda3, Akr7a5, Tbc1d25, Ift57, Nup50, Trim59, Ighv1-80, Zbtb8os, Rplp1, Kdr, Rsu1, Impact, Fbxo48,
Klhdc2, Snw1, Slamf9, Ankrd26, Fzd6, Pop1, Kifc1, Trub1, Mtfr2, Etv6, Bbc3, Fig4, Cyb561d2, Prr13, Smyd1, Bag6, Qtman, Ociad1, Gas2l1, Psmg3, Arid1b, Zswim5, Fndc3b, Actr1b, Sla,
Pex7, Il17re, Uaca, Zbtb35, Vamp2, Sox12, Iqck, Abhd3, Mfap3, Tlx2, Tmem177, Mrps15, Angel2, Cnot12, Prrc1, Golt1b, Cd8b1, Npat, Fcer1a, Pum1, Ccdc146, Foxs1, Dusp14, Nt5dc3, Hacl1,
Rfc3, Mrps9, Slc35c1, Tnf, Pcdhga1, Rab8b, Gmps, Cpne8, Igkv12-98, Mdm2, Pcdhgb6, Eif3f, Rad51ap1, Rps3a1, Spry2, Abca17, Gpr19, Ghsr, Rock1, Tmem167, Fgd3, Rpn2, Fbxw11, Rab40c, Ppan,
Ube2d3, Gins3, Slc34a3, Prepl, Yaf2, Tubgcp5, Brd4, Emc10, Rfx1, Gnai1, Gm20518, Gnpnat1, Endov, Lrch1, Usp53, Nab2, Abce1, Fmo5, Fzd8, Crisp1, Nlrp10, Bbip1, Spsb3, Bzw2, Hivep3,
Midn, Rassf1, Abi2, Acaa2, Cdk2, Fgd4, Atp6v0d1, Smpd2, Pls3, Hdhd2, Ube2o, Slc25a14, Tgfb2, Hcfc1, Cox7a1, Dnaaf4, Cacng8, Irak3, Cops4, Snx30, Atp1b1, Thap1, Ubxn11, Ddah2, D630036H23Rik,
Abcb7, Zc4h2, Hsbp1, Khdc1a, Jaml, Igkv1-132, Ifitm10, Ppp6r1, Gpr180, Cpped1, Tspoap1, Zyg11b, Galk2, Pcdhgc3, Pdgfc, Pard6a, Cradd, Gm9949, Trappc12, Wwc2, Ncstn, Pced1a, Pctp, Crls1, Oas2,
Mcfd2, Adgrg5, Stra6l, Rgs1, Foxj1, Ttc41, Mdn1, Ephb3, Polr3e, Hpcal1, Csnk1a1, Csrp2, Lmtk2, Trbj2-5, Rtl9, Pigk, Pde8a, Sp3, Nipal3, Araf, Phf23, Fancb, Pgf, Calca, Celf5,
Isg20, Art4, Slf2, Vps72, Adap2, Alg13, Pcdhga10, Arl16, Lrpprc, Crb1, Fosl2, Nhlrc1, Hspg2, Ppcdc, Rpl35a, Cass4, Lsm3, Fundc2, Vps37d, Ccdc167, Slc39a11, Hyls1, Polr2j, Smc1a, Garem2,
Plec, Gm21981, Igsf10, Bnip1, Kras, Rpl34, Pigyl, Akr1e1, Alpk1, Mtcp1, Exosc8, Ccp110, C2cd3, Ifngr2, Arrdc5, Zfp995, Dnal4, Hspa8, Glt6d2, Otulinl, Nabp1, Scai, Arl6ip1, Wdr62, Dtymk,
Lamtor2, St6galnac3, Gnas, Tefm, Tmem131l, Adprs, Tor3a, Hapln1, Cobll1, Adra1d, Kif11, Bend6, Prcp, Wdr77, Adat3, Atl3, Trim7, Atp2b4, Tmem126a, Scrt1, Shfl, Camk4, Shf, Wnt3, Maip1,
Mto1, Gm11146, Senp2, Vegfa, Capn1, Agap1, Snx18, Mphosph9, Pnpo, Nat8f1, Thbd, Arl15, Tmc3, Moap1, Gm826, Nos1ap, Lgr4, Ncald, Zfp512, Ing1, Gm42791, Apbb1, Pmm2, Adk, Ppil1,
Taz, Zfp329, Itih5, Chac1, Sh2b3, Gpr18, Ostm1, Cfap20, Eif3h, Ifnar1, Pomgnt2, Appbp2, Ppp2r5b, Tex22, Shcbp1, Rabl2, Ap3d1, Taf6, Pfn2, Lsm5, Atxn1, Pard3b, Triobp, Meis1, Cox5b,
Kctd15, Nop58, Impdh2, B230307C23Rik, Fam204a, Kank2, Alkbh4, Pigp, Tmem259, Zfp971, Mrps12, Noa1, Slc43a1, Pptc7, Rtca, Wfdc10, Cenpp, Ttc17, Ss18, Apoh, Cntfr, Lrpap1, Mfsd11, Rnf40, Polr1g,
Hk3, Tnks, Trim30b, Nudt6, Myo1e, Trabd, Prr5, Hps5, Zkscan1, Tgtp1, F2r, Ttyh1, Cyp11a1, Efr3a, Coa8, Phf13, Ice2, Coro1c, Fermt1, Cacna1g, Tipin, Elac2, H2-Oa, Gng5, Irs2,
Pagr1a, Pgghg, Tbc1d10b, Bok, Nme6, Sac3d1, Wdr82, Pdgfb, Clba1, Dpy19l1, Plscr3, Ppp2r5a, Psma4, Igkv10-94, Flot2, Nt5dc1, Iqcb1, Btnl9, Zfp28, Polr3k, Nudt8, Fads6, Sephs2, Mdm4, Galk1,
Pard3, 6430548M08Rik, Kif26a, Zfp148, Synj2bp, Tmem101, Acsl6, Nek10, Taf4b, Samm50, Dmxl1, Cox17, Vps18, Klhdc9, Sars2, Panx1, 2210016L21Rik, Baiap2, Pmpca, Usp34, Cryl1, Proca1, Lyn, Lhfpl1, Ggt7,
Ahsa1, Gm42543, Lrrc57, Cenpa, Dennd4a, Klhl42, Pak4, Slc16a5, Rab25, Nup107, Sc5d, Fam50a, Vrtn, Gstm1, Hddc3, Klhl32, Prex2, Kalrn, Slc20a2, Wac, Vangl1, Numbl, Zfp365, Cfap70, Gpr137,
Snx15, Dnmbp, Polr2k, Inip, Septin2, Plxnb3, Scn3b, Slc25a11, Hbs1l, Timm21, Tlcd2, Ormdl1, Serbp1, Riox2, 2210418O10Rik, Hjurp, R3hcc1, Ecel1, Pate2, Trim45, Cpeb4, Tle6, Zfp810, Pcnx2, Muc13,
Arhgap28, Zmynd15, Uggt1, Sat1, Arrb2, Cdipt, Cped1, Nfe2l3, Kdm4b, Smad5, Gm10699, Alkbh8, Casp1, Creg2, Ropn1l, Sik1, Iqgap3, Fzd9, Eme1, Mtnd5, Ylpm1, Ralgapa1, Tmem258, Rab11a, Higd2a,
Zeb2, Copa, Dag1, Akap7, Gpr12, Fdx2, Cct3, Lin7b, Tbc1d22b, Dmac1, L3mbtl1, Coq8b, Pheta1, Zfp960, Jpt2, Cpsf6, Slc5a11, Ptdss1, Atf6b, Dnajc15, Rab39a, Ube2v1, Gpr108, Nuf2, Atp6ap2,
Mmp13, Fgd2, Ipo8, Stil, Taf5, Wbp1, Imp4, Mbtps1, Nat2, Cndp2, Gapvd1, Sidt2, Plin3, Hpgds, Zfp518a, Krt86, Txn1, Gle1, Zfp787, Ncbp3, Dync2li1, Snx14, Lcor, Tagln2, Spink2,
Pdrg1, Kdm3b, Gtf2e1, Acsl3, Srek1ip1, Tcf7, Gpr174, Tor1b, Piezo1, Spg21, Brca2, Rpl14, Inca1, Abhd13, Fam120c, Ssh3, Sptlc1, Cxcl10, Odc1, Epg5, Itpkc, Lman2, Phldb3, Ltbp4, Gbx1,
Gins2, Dpysl3, Etf1, Slx4ip, E030030I06Rik, Atad2b, St6gal1, Pop5, Mrps34, Dcbld1, Sobp, Sanbr, Nudt21, Apex1, Ybx1, Igkv10-96, A930003A15Rik, Rnaseh1, Rassf5, Trub2, Tmed10, Exoc4, Snupn, Sap30l, Tubgcp3,
Cmtr2, Kdm5b, Or2w3, Nfe2l1, Rhd, Ubxn10, Zbtb46, Dmtf1, Uspl1, Gfer, Camk2d, Poll, Naf1, Rpl36a, Elovl5, Col11a2, Rundc1, Pax5, Cat, Orc2, Srsf9, Hgh1, Adgra2, Lkaaear1, Ifi27,
Tapt1, Exoc8, Spcs1, Gm17606, Mrpl41, Slc6a19, Cbx6, Slc25a26, Bak1, Mff, Xndc1, Emc6, Cc2d2a, Secisbp2, Gsdme, Med22, Hcn3, Fam168b, Misp3, Smtnl2, Tceal9, Rph3al, Kcng2, Gtf2a2, Dhx9,
Akr1b10, E2f6, Ptprcap, Efr3b, H2ac4, Ccdc122, Xylt2, Entrep3, Apbb3, Adrm1, Cops3, Gm9978, Eif4a3, Dicer1, Fam234b, Slx4, Gtf2h5, Ubr7, Herpud1, Nectin4, Thop1, Jakmip1, Lamp1, Fam229b, Txlnb,
Snx8, Lrrc47, Clptm1l, Sbk1, Rprd2, Sapcd2, Stc1, Fbxl12, Trmt2a, Tsc22d3, Cyb5a, Tra2a, Tctn1, Slc35a2, Cbx8, Ddhd1, Pcgf1, Setd6, Grip1, Map2k3, Sez6l2, Ccdc30, Ppp2r3a, Rpl13a, Rex1bd,
Tcte2, Ccdc22, Pdia4, Tmem51, Kif17, Icos, Noazfp, Caprin2, Rrp1b, Cd180, Uba3, Arfgap1, Tysnd1, Zfp58, Nlrc4, Rhod, Klhl3, Fabp12, Pwp1, Pacrg, Nme2, Rbm4, Mst1r, Fmnl1, Nf1,
Uckl1, Aldoc, Dnlz, Ribc1, Rars2, Txndc5, Fbxo28, Tmem8b, Amdhd2, Fgfr1op2, Slc12a9, Arl4a, Gm10521, Pgls, Ccdc187, Trnp1, N4bp2, Cog2, Wdr41, Adrb2, Spmap2l, Cntn4, Utp4, Atg2b, Ppp2r3d,
Med28, Pimreg, Brk1, Adipor1, Chtop, Il20ra, Gm20503, Cpeb2, Cstdc2, Mecr, Ctss, Desi2, Nod2, Nlrc5, Gpr157, Zfp383, Nupr1, Cd79b, Gtf3c4, Zfp949, Ets2, Ogfr, Zfp868, Ccdc138, Srbd1,
Psma1, AW554918, Lhx6, Arl6ip5, Frs2, Blmh, Gchfr, Gm26920, Klk4, Or4c10, Tango6, Trbj2-2, Ap3m2, Rtraf, Mpdu1, Calr, D2hgdh, Cap2, Ctnnbl1, Stag1, Kiaa0895, Kiss1r, Inha, Dclk2, Gm10722,
Uhrf2, Olfml3, Flnb, Prrc2b, Optn, Cdkn2b, Chkb, Bcr, Fam78b, Lhx2, Fscn1, Ech1, Nrip1, Dock3, Yipf1, Hccs, Acat1, Ncapd2, Ssc4d, Slc31a1, Nt5c, B3gnt2, Sv2a, Pitpnm3, Timm13,
Gnptab, Trav13-2, Gm28051, Tjp2, Rexo2, Clasrp, Nup35, Bcl2l2, Grn, Tecr, Zfp81, Gpr65, Acbd6, Ms4a1, Cct8, Card11, Bms1, Smpd5, Tmem169, Wdr91, Kdm4d, Ccdc17, Cfc1, Ehhadh, Rpl23,
Dux, Ankrd9, Ccdc107, Zfp68, Gsdmd, Dntt, Cenpb, Ccl12, Ubqln1, Det1, Chmp6, Anxa4, Brip1, Ifngr1, Cbln2, Pdzk1ip1, Fam53b, Pigq, Flywch2, Ccdc43, Dusp6, Sqle, Nop14, Rtn4rl2, Insig2,
Dnajc30, Susd6, Odf2, Tbc1d4, Tex9, Dnm1l, 1700069L16Rik, Esm1, Nol7, Vcf1, Klhl4, Dbi, Man1b1, Spata3, Rpl9, Vrk3, Prrc2a, Syngr4, Grifin, Tmem248, Mlst8, Rexo4, Ctsc, Egln3, Supt7l,
Morn3, Selp, Tnip3, Cox20, S100a6, Tmem41a, Cenatac, Lpar2, Traj19, Golph3, Zfp46, Ogg1, Srcap, Adam19, Bod1l, Nudt3, Prmt3, Cnnm4, Rpl39, Pcsk7, Ttc32, Angpt1, Ccdc134, Snx22, Igsf11,
Chrnb1, Fmn1, A830005F24Rik, Brd9, Nudt5, Ido2, Il17d, Lix1l, Steap1, Entpd1, Zbtb6, Tmem191, Aptx, Ado, Stard4, Timm10, Sh3tc1, Akap8l, Tectb, Fem1b, Mbd6, Hivep2, Cntn2, Bcdin3d, Pold2,
Acot9, Zfp456, Zfp954, Abi1, P2ry6, Bend5, Nt5c3b, Retreg3, Ints3, Tspan15, Ccdc112, Ubash3b, Astl, Rbbp9, Svop, Prr29, Slc60a2b, Hrk, Baz1b, Ikbkb, Ap5s1, Trmu, Trim65, Klk1b16, Rtn3,
Adam10, Runx2, Tbpl1, Ctif, Dusp16, Odr4, Naa30, Wfdc3, Dctn4, Lgals7, Ms4a7, Lyrm4, Ppp4r2, Trp53i13, Llgl2, Ifit1bl1, Cul4a, Aktip, Mast1, Hsd17b10, Niban2, Cyc1, Setd5, Slc25a29, Atg16l1,
Gorab, Ccng2, Soat2, Shcbp1l, Herc3, Rps6, Mnmip1, Bag2, Elf2, Rps19, H2-M3, Hmgcs1, Zfp820, Pon2, Akr1b1, Dclk1, Akirin1, Fbxl18, Eci1, Katnip, Btg3, Mapk1ip1l, Ubxn7, Krt222, Slc67a2,
Camkmt, Haus4, Gemin6, Ppp1r12b, Slc39a3, Atp6v1b2, Plek, Agpat1, Rnf214, Map1s, Dzip1, Cry1, Fam171a2, Cyfip2, Ubn1, Cd274, Tsen34, Zhx1, Cd74, Larp1, Zfp639, Msn, Dnah11, Mettl28, Serpinb6a,
Nagk, Ipmk, Tal1, Rpusd4, Micos10, Pin4, Fancl, Bcl2, Arb2a, Cop1, Smim19, Igfn1, Kctd18, Pnisr, Asf1b, Dap3, Xpa, Ap1s2, Slitrk5, Tmem240, Myh11, Trnau1ap, Chd3, Tent5c, Rpgrip1,
Zkscan4, Tsn, Ece2, Cdca3, Xbp1, Rpain, Fblim1, Grk6, Paip2b, Mien1, Fut8, Zc3h11a, Garnl3, Btbd2, Tspo, Abtb3, Calcb, Kcnd1, Polr1e, Wfikkn2, Ranbp9, Pwwp2a, Armc2, Tmsb10, Uba7,
Mdga1, Mcl1, Erich6, Prkar2b, Lrrc15, Zmym1, Ehmt1, Arhgap26, Hmga1, Ctbp1, Septin12, Foxred2, Trim3, Ttpal, Secisbp2l, Inafm1, Urod, Rab3a, Pnp, Hnrnph1, Igkv4-50, Slc14a1, Dda1, Gucd1, Ppp1r13b,
Cdkn2a, Rtf1, Cfap52, Tbx4, Pif1, Qrich1, Vps33a, Tm7sf2, Gmnn, Zfhx2, Ctps1, Tnpo2, Tspan2, Setd1b, Skp1, Gtf2ird1, Zbtb9, Ap1b1, Npm1, Spag16, Vwa5b1, Mllt3, Tlr12, Rsl1, 2010315B03Rik,
Atp1b2, Exoc3l, Klhl24, Fzd7, Dusp22, C3ar1, Armcx1, Pip4k2c, Vash2, Ciapin1, Lins1, Ccnd3, Tdrd9, Gnl1, Rnf220, Mus81, Mcm2, Rnf128, Pcx, Tbc1d22a, Dennd11, Klhl12, Myo1h, Ighv8-12, Slc25a22,
Unc80, Pgm3, Cd79a, Fa2h, Ccdc93, Polr3h, Atat1, Kif18a, Ndufa11, Med6, Gins1, Pcdh17, Dbp, Tifa, Nudcd1, Elof1, Gpr34, Rnft1, Cfap97, Ankrd22, Ggps1, A930004D18Rik, Pde3b, Ccdc28a, Rps25,
Ocstamp, Katnb1, Gpam, Ifi30, Qki, Yeats2, Phgdh, Gm43302, Ppp1ca, Psma5, Csf1r, Exosc9, Fam174a, Aldh8a1, Rnd2, Uqcrh, Ppp3cc, Ptafr, Gm10300, Pxdn, Cnot4, Leprot, Kifc5b, Dnajc13, Zfp141,
Zswim4, Zswim6, Safb, Baz2b, Slc35f6, Mov10, Efcab3, Mastl, Galnt4, Tnfaip8l1, Hipk1, Mrpl22, 1110004F10Rik, Emd, Klf10, Pgm2, Sco2, Pnma8a, Hes6, Gm20431, Huwe1, Slc68a2, Taf1c, Nudt13, Dok1,
Glrx5, Tstd2, Fbxl21, Kbtbd6, Mapre2, Scml4, Mcu, Dio2, Prkaa1, Hoxc5, Acy1, Cox5a, Zfp90, Tars2, Nr3c2, Pmaip1, Chchd1, Isg20l2, Msh3, Aig1, Trbj2-7, Eif2s2, Exoc3l4, Itpka, Kctd19,
Pkig, Sfxn5, Gbp5, Alg10, 2310022A10Rik, Ciart, Vwf, Samtor, Rnf130, Cfap206, Wasf2, Haus2, Rpl13, Tbrg4, Smim11, Zfp946, Pole2, Sema6c, Calm1, Gdf11, Atad3a, Sap25, Slc25a28, Commd2, Polr3d,
9430015G10Rik, Lsmem1, Snx13, Ceacam18, Bmf, Pdlim4, Prmt6, D630045J12Rik, Tdp2, Ar, Larp4b, Tmbim6, Dnai3, Cenpo, Nudt2, Chst2, Gpn3, Uprt, Pcgf3, Zfp395, Klhl23, H1f2, Gpr107, Iqcg, Hpn,
Crat, Hoxa6, Dis3, Kdm1a, Kif1b, Npepps, Adgrl3, Ahsa2, Mdp1, Sdk2, Rnf115, Cpt2, Plagl2, Prdx4, Lurap1, Retreg1, Spns2, Paip2, Arap2, Ect2l, Jak2, Dusp3, Ptprn2, Ripor1, Nr1i2,
Atm, Cluh, Prss16, Cdin1, Tex14, Slc5a6, Lrrc8c, Cntnap5c, Ppp1r11, Slc30a1, Tarm1, Tead3, Smim3, Usp14, H1f10, Clptm1, Rhot2, Ugdh, H2-T13, Neurod2, Rfc2, H2ac21, Gm7008, Mab21l2, Slc25a19,
Copg2, Asb10, Ebi3, Tmed3, Asnsd1, Ak3, Prss36, Fam117b, Nipal2, Dsp, Ferry3, Ndrg3, Herc1, Gm15446, Clec4a1, Sgk1, Sema3g, Hey2, Lrrfip2, Atg7, Pitpnm2, Trim36, Usp33, Pick1, Rpl11,
Rhoh, Apoo, C730034F03Rik, Gzf1, Map3k5, Pla2g4a, Cnppd1, Upk3bl, Ptrhd1, Lxn, Cd244a, Hoga1, Trib1, Zfp446, Ttc13, Dach1, Ccdc74a, Chn2, Umps, Gnb3, Tcf12, Gpd1l, Ctsa, Hs3st3b1, Trim14,
Gprin3, Ptgr1, C2cd2l, Zfand4, Snrpd3, Cnpy3, Slc35b3, Usp31, Mki67, Rictor, Bche, Rpn1, Scamp5, Irak1bp1, Fndc1, Plekha4, Wnk1, Ak9, Ccdc150, Cisd2, Aco2, Slc6a17, Ptgir, Tvp23a, Dnajb12,
Sp100, Plekhf2, Ccr1, Dhrs11, Hipk4, Hnrnpa1, Il10ra, Dnajc28, Ctsw, Rpl18, 4933424G06Rik, Atxn10, Stradb, Trmt10b, Sag, Hic2, Sp1, Nptxr, St3gal4, Polr2e, Garre1, Pygb, Usp15, Pex12, Nek1,
Zfp747, Fcrl2, Grcc10, Timm17a, Pola1, Pnma1, Aldoa, C130050O18Rik, Zfp24, Cxcr6, Hmox2, Spef1, Ing2, Qars1, Lck, Kcnh1, Gm20532, Trav19, Kcnab2, Ids, Glmp, Mok, Pla2g1b, Bahcc1, Zfp300,
Grhpr, Ccnyl1, Skap2, Thoc2, Rab43, Traf3ip2, Ino80b, Zswim3, Chchd5, Atxn7, Zdhhc7, Zfp324, Ppp1r15a, Slc68a1, Carm1, Mvd, Rbm25, Rgp1, Zfp746, Nucb1, Gatad2a, Slc66a2, Nat10, Btbd3, Rragc,
Commd5, Capn7, Taf8, Cebpd, Ptprs, Pea15a, Ccr9, Plvap, Gcdh, Aplp2, Mns1, Fundc1, Lnpk, Ccdc85c, Fam53c, Sp5, Ctu2, Erlec1, Hint3, Tbx2, Cdv3, Dennd6b, Usp32, Tmtc1, Pik3ca,
Ift172, Snx21, Ywhab, Unc50, BC035044, Mtmr10, Rbp7, Mkrn3, Zc3h12d, Pdcd4, Mis12, Ankrd28, Slc38a2, Unc13b, Wdfy2, Dennd1c, Zyg11a, Bfar, Cpne1, D17H6S53E, Hsdl2, Larp1b, Trav13-5, Ccdc25, Espn,
Rrad, Eif3b, Kif3a, Trav6d-3, Smim45, Unc5b, Xrn2, Puf60, Bin1, Zfp668, Rpl10a, Uty, Acvr1c, Stoml1, Ccdc163, Vamp8, Vps11, Sox5, Manf, Dlgap4, Clec2d, Gpkow, Ndufb10, Gmppa, Ckap2,
Ephb1, Dcaf17, Zfp202, Ss18l2, Laptm4b, Stk36, Padi6, Gm10190, Serpinb8, Adamtsl5, Pcdh1, Cyp4f13, Pgbd1, Ppie, Mtx2, Lynx1, Dpcd, Pias1, Mamstr, Gabarap, Lrrn4cl, Cacybp, Rfxank, Kirrel1, Slc2a5,
Mllt11, Lrguk, Lyrm9, Ndufc2, Gbp9, Ncf1, Rbl1, Sdcbp, Aloxe3, Rgs16, Cep112, Hsd17b11, Oaz1, Pinx1, Ifi213, Tdrd7, Insrr, Il1rap, Nkx2-1, Psmc5, Lzts1, Zfp36l2, Efcab7, Ttl, Mrpl53,
Pcf11, Kdm3a, Cops9, Ppp1r14b, Hip1, Fdxr, Slc38a12, Pmvk, Zfp493, Lhx1, Slc11a2, Casz1, Trgv2, Ttpa, Bri3, Npm3, Mrps11, Tomm7, Dmxl2, Exog, Lcmt1, Gapdh, Get3, Ptpn18, H2-T23,
Gm21974, Dennd2d, Myl9, Rbm12b2, Pcbd1, Pigl, Sap30bp, Aipl1, Col6a2, Asb4, Rnf20, Ube4b, Camkv, Sf3a3, Hscb, Ifi204, Dock11, Prg2, Ssbp3, Trem1, Usp3, C1s1, Vamp1, Yes1, Sapcd1,
Dhdds, Atp8a1, Tnfrsf19, Fimp1, Nrros, Supt20, Clpx, Rpa3, Pdlim3, Cabyr, Tyrobp, Zbtb12, Sh3glb1, Slc72a1, Sumo3, Krit1, Dbf4, Atp7b, Lcorl, Zfp595, Rrp12, Zfp518b, Ky, Dpy19l4, Mtx3,
Tmem43, Tmem126b, Wdr45, Rab8a, Mpp3, Fars2, G3bp2, Ctdnep1, A730015C16Rik, Laptm4a, Cmah, Brox, Nbn, Osbpl6, Nme8, S100a2, Ift27, Mfn2, Ric1, Stk16, Cntnap1, Gtpbp4, Sgtb, Chchd2, Mbtps2,
Sbno1, Kidins220, Sae1, Rcor3, Fcgr2b, Ap4s1, Psmb3, Ipo4, Grhl1, Psmg4, Faap24, Dock5, Zfp84, Kcnab1, Cpsf4l, Actb, Aldh3a2, Gskip, Irf2bp1, Pdpk1, Dcph1, Cage1, Gnaz, Nprl2, Psmc6,
Alyref, Ecscr, Pop7, Adgrl1, Ndufb6, Dstyk, Tlr4, Qdpr, Zfp219, Mapk1ip1, Gsto1, Ppp2r1a, Ankrd39, Polrmt, Cdh2, Scaf11, Tns2, Hpf1, Dennd5b, Rnls, Yy1, Zfp933, Gng11, Arl3, Ttll1,
Pdzd11, Lypla1, Cchcr1, Chrna9, Sack1a, Def8, Mei1, Dchs1, Padi3, Gpr137b, Scin, Hap1, Tfec, Trpc1, Foxo4, Chchd2l2, Card19, Ganab, Bin2, Mtx1, Map3k6, Lpar1, Actl11, Cuta, Dhrs4,
Ankrd13c, Ndufb4, Sh3gl1, Serpine1, Dnajc6, Bard1, Sgk2, Notch3, Agtpbp1, Prpf39, Trip11, Gm6034, Hs2st1, Mtus1, Agmo, Zfp638, Ammecr1l, Stat3, Idh3b, Chrdl2, Zcchc7, Dgkq, Brme1, Vdac1, Gpr132,
Zbtb40, Gna12, Cyp2d22, Wdhd1, Nfatc2, Zbtb38, Nek6, Zfp316, Tial1, Srp19, Mettl26, Cdc50a, Hoxb7, Porcn, Sub1, Manea, Psph, Ces2h, Gm13275, Men1, Skic2, Ndufa13, Cntnap2, Nthl1, Mis18a,
Phf20, Adgrl2, Zfp113, Tor2a, Pkib, Srp14, Lmcd1, Racgap1, Dcdc2b, Tbc1d19, Tnfrsf17, Shisa3, Cacng3, Oga, Serinc3, Oprk1, Rae1, Prpf4b, Ccdc59, Cyp4f17, Hcfc1r1, Metap1, Slc75a1, Rasa4, A330017A19Rik,
Fam117a, Ttll12, Fkbp3, Iffo1, Slc7a1, Thyn1, Dcun1d3, Igkv1-133, Clec7a, Mt1, Slc16a11, Idi1, Cnih1, Adgrf1, Tob1, Ndufb7, Aars2, Sox8, Dnajc3, Uba6, Prrg1, Copb2, Lhfpl5, Leng8, Ankrd63,
Hnrnpk, Gm10642, Ppp1r12a, Bhlhe40, Trem2, Ccnl1, Zfp689, Atp5f1d, Zfp146, Dhx58, Ska1, Pkp4, Apobr, Gm12353, Ncln, Pacrgl, Eif3j1, Foxo3, Trav15-1-dv6-1, Ppm1b, Casp7, Bmpr1a, Tasp1, Sp140l2, Lrrc73,
Bcl7c, Zmym3, Mosmo, Ablim2, Rraga, Lipt1, Prom1, Eps15, Drc3, Phactr4, Enthd1, Faf1, Pla2g2e, Vipr1, Ctr9, Prkcq, Acox3, Brd7, Nwd1, Pkp2, Foxd2, Pgam5, Pank2, Pde10a, Arhgap19,
Acadsb, Itgal, Sema4a, Pias4, Rptor, Arhgef6, Tbcb, Hyou1, Cul2, Clec4g, Cd22, Smarcal1, Adarb1, Arpc5l, Abhd8, Tgfbr2, Tut7, Map3k10, Mlkl, Srpk2, Cnpy1, Ahrr, Map2k7, Rbm34, Frem2,
Ell, Lrp6, Prkcd, Acrbp, Deaf1, B3gnt7, Tpr, Minar1, Fcgrt, Cyp51, Slc35d1, Pfkfb4, Rab18, Dpep2, Krcc1, Slc35f2, Kctd7, Eif4b, Ly6g6c, Npepl1, Cideb, Pgap2, Wdr83, Lekr1, Rsph14,
Zfp418, Pan3, Krtcap2, Knl1, Eno2, Ndufaf2, Ajm1, Aqp1, Nasp, Nfkbie, Vkorc1, Ergic2, Dner, Gpr158, Reep5, Pcdhga9, Taf9, Zfp40, Ifi214, Zfp768, Ccm2, Rbbp8, Ppp1r8, Mier1, Jag2,
Cdc40, Vps39, Pank3, Mcpt8, Plppr1, Bicd1, Nap1l1, Cab39, Id1, Zfp180, Sectm1b, B3gnt5, Dcaf11, Nmbr, Rab9, Rer1, Ywhag, Ddit3, Fcgr4, Dnm3, Armc6, Ndrg4, Prmt7, Chst11, Cox7a2l,
Rsph3a, Mthfd2l, Cltc, Prkar1a, Ankmy2, Ddx51, Ccne2, Map3k2, Syngr2, Fance, Sdr42e1, Lpin1, Abcg1, Atox1, Gm6658, Eri1, Esf1, Hdac5, Cdc37l1, Cdk11b, Ikzf3, Ubl4a, Mycbp, Inpp4a, Asb2,
Ramp2, Nedd9, Meltf, Snx2, Trip4, Gphn, Eri3, Cetn3, C1d, Ccar1, Tpm4, Bin3, Gm28047, Bcl2a1c, Pmf1, Kansl3, Rab3d, Nifk, Mier3, Qtgal, Kif24, Ak6, Gpr83, Pter, Shroom3,
Stk38l, Ceacam15, Unc13d, Gm28036, Kdsr, Mex3c, Osr2, Sec61a2, Lrig3, Cyp1b1, Ccdc149, Axl, Rpl37, Trim34b, Mims2, Marchf6, Mfsd2a, Cand1, Polk, Zfp2, Noc3l, Smox, Fbxw10, C1rl, Mfsd12,
Sfxn1, Cd6, Atrip, Cacna1e, Sec23b, Cstf1, Fam110a, Sf3a1, Ppp2ca, Urb1, Trbv16, Gpt2, Ddx49, Kif13a, Thrb, Gja4, Slc35e2, Upf3b, Zfp683, Plcb3, Siah2, P4ha2, Kcnh3, Map3k4, Tnrc6c,
Cd44, Pon3, Cldn1, Pcyt1b, Med17, Fra10ac1, Trbj1-1, Aff1, Ppfibp2, Ogdh, Septin10, Casp12, Tpra1, Ccdc78, Cyth1, Serhl, Cdc42bpb, Disp1, Litaf, Narf, Zfp426, Derl3, Arhgap45, Bmi1, Arhgap39,
Mbd4, Cfap410, Ncam1, Khnyn, Il2rb, Cplx3, Pfkfb3, Erc1, Tmem185b, Trak2, Esyt2, Slc16a3, Cfap91, Abcb4, Selplg, Gm4707, Mbp, Snx3, Hdac11, Nexn, Zfp938, Eid2b, Med24, Cda, Mylpf,
Prf1, Procr, Cbx1, Psmb7, Spz1, Erh, Mcm10, Otud6b, Flna, Gab2, Igkv9-124, Sh2b1, Pnkd, M1ap, Smyd2, Mettl16, Tcaf2, Dlx2, Pgk1, Psat1, Eif6, Gm49342, Sowahc, Slc2a8, Crem,
S1pr1, Shld2, Tmem70, Asb8, Adgra3, Gstk1, Palm3, Utp11, A430033K04Rik, Palb2, Mrps28, 1500011B03Rik, Wdr1, Dlg3, Gtf2h4, Mafa, Wnt10b, Pfkp, Qtrt1, Kctd1, Iglj3p, Atp10a, Pias3, Smpd1, Ccdc47,
Rdx, Zfp708, Lrfn4, Zfp521, Whr1, Atg5, Ntpcr, Rassf3, Carf, Spata6, Dnm2, Ankrd54, Kcnn4, Adamts3, Pccb, Rad54l2, Ndc1, Spata31d1e, Dnajb2, Stx11, Mpv17l2, Lonp2, Galm, Atp5pf, Styk1,
Nr4a2, Phkb, Skp2, Cd1d1, Nynrin, Mcm3ap, Nab1, H2bc14, Ubr1, Wtap, Nfkb2, Coq2, Rbm33, Crlf3, Castor1, Jrkl, Stau1, Ugcg, Ufd1, Lrp12, Gmcl1, BC049762, Fasl, Unkl, Mmp9,
Usp11, Melk, Ppargc1b, Dennd6a, Slc22a15, Dctn3, Mdh2, Lamb2, Rhof, Necap2, Exo1, Soat1, Mcts2, Man1a2, Tgfbrap1, Smim17, Tmem62, Shank3, E2f1, Ap1s1, Rps27l, Smad1, Camsap2, Rpap2, Fam185a,
Rab1a, Pcolce2, Ttc1, Ankfy1, Tbc1d16, Gstp1, Ca2, Nxt2, Ndufa8, Lrp8, Bnip2, Glrx2, Pbx4, Sec24c, Parp12, Nebl, Plcl1, Ambra1, Ndufa6, Foxj3, 6430550D23Rik, Mocos, Frg2f1, 2310061I04Rik, Rufy4,
Msr1, Dedd, Slc12a2, Ints8, Cryzl1, Ralgapb, Lamtor1, Gbe1, Snrnp25, Trim62, Slc25a10, Tnpo3, Srxn1, Ap1g1, Rnf182, Stn1, Tnfrsf14, Ptcra, Man1c1, Dek, Tspyl1, Cdkl1, Eif3l, Tnfrsf12a, Cd48,
Galnt7, Marchf7, Ptpn4, Uimc1, Trappc13, Ankle1, H2bc22, Rmnd5b, Fasn, Ktn1, Gprc5c, Msl3, Map3k14, Cd47, Slc35b2, Chit1, Cdc25c, Mrpl55, Rac1, Aebp2, Ubn2, 3110001I22Rik, Chek1, Tmem198b, Il15ra,
Mybl2, Atp11b, Gcsam, Bhlhb9, Bcl3, Gm26566, Osbpl1a, Sltm, Thoc3, Spata20, Lrp5, Cyp7b1, Lrrc8d, Apobec1, Tmem231, Eid1, Tafa2, Nhsl1, Anp32a, Inpp5f, Arhgap17, Ran, Xpo1, Sbk2, Flrt2,
Zfp408, Vma21, S100pbp, Emc3, Helb, Rad52, Trav3-4, Ier3ip1, Magohb, Camp, Lbp, Il2, Coil, Mpi, Pkn1, Prdm5, F2rl2, Cntrob, Gm3625, Rpl37a, Gm21969, Tusc1, 2310033P09Rik, Abcb9, Atp6v0c,
Ptger2, Ralgps2, Atf2, Ube2d1, Adprhl1, Wdr73, Ggt5, B3galnt2, Me2, Crybg1, Pecam1, Nme4, Tex50, Ago1, Mrgbp, Fus, Ehd2, Nphp4, Mybbp1a, Klf11, Gcnt2, Mthfsd, Fam20a, Maf1, Elavl1,
Dennd2b, Slc37a2, Igkv14-130, Topbp1, Vsig8, Casq2, Cd93, Ighv8-4, Anapc4, Clcn2, Csgalnact1, Cd82, Mob3c, Bbs10, Vps9d1, Zmynd8, Myb, Bsdc1, Mtrf1l, Smc4, Naa16, Tmem107, Cdca7, Gldc, Fhl4,
Lyset, Gimap1, Cwc22, Slc27a4, Frmd8, Ddit4, Plppr3, Arl2bp, Cdc26, Uba52, Cd3g, Gpd2, Nop9, Rnd1, Cyth3, Trpc4ap, Zfp27, Mief2, Gnao1, Anks1b, Raly, 2810021J22Rik, Stambpl1, Tbc1d9, Nat9,
Zfp382, Nectin2, Cdpf1, Nipa2, Ldlrap1, Rnf166, Zfand2a, Med16, Surf4, Wnk2, Ryr2, Snapin, Stk38, Ca5a, Park7, Set, Tmub2, Lrrfip1, Ipo11, Ccin, Zdhhc18, Pakap, Spsb2, Slc33a1, Cabp2,
Hspbp1, Gm8113, Ckmt1, Polr2g, Gm9958, Cyren, Fhip1b, Trir, Cacnb3, Ppp3cb, Wsb1, Mcm4, Il9r, Eef2k, Rmnd1, Syncrip, Vopp1, Ndufaf3, Armcx5, Sympk, Arpc5, Mbnl1, Ptbp1, Ctla4, Mutyh,
Snrpc, Sult2b1, Emc9, Smc3, H1f5, Rnf41, Gria2, Itgax, Glrp1, Rhbdl3, Zmym4, Med21, Sfta2, Fkbp1a, Zgrf1, Spred3, Otud1, Isoc2a, Plscr2, Epas1, Ddt, Arl5a, Eml4, Endod1, Zfp688,
Dnaaf6, Dcaf10, Rnf213, Hrh1, Olig3, Wdfy4, Ttc39a, Rbm17, Drc12, Gm21985, Ddias, Lage3, Nup188, Mrnip, Zfp791, Tmem106c, Zfp710, Pros1, Zfp114, Slc44a1, Vcl, Cse1l, Rhcg, Anxa6, Slc7a6os,
Bcap29, Neurl1a, Nanos2, Upk1a, Zfp830, Serinc1, Nup54, Igkv1-135, Ppdpf, Hgf, Peli1, Rnf26, Pars2, Itgav, Pak6, Ube3a, Cep290, Zbtb21, Esyt1, Ppme1, Prkag2, Hspb6, Gramd1b, Mis18bp1, Zfp882,
Dhcr7, Bptf, Rbbp5, Rps23, Garem1, Sphk2, Plekhh1, Trim16, Efcab8, Hormad1, Cd247, Cdk17, Dgkg, Ubr4, Pomgnt1, Ccdc50, Snx4, Mcur1, Renbp, Ccdc117, Kat6b, Socs5, Eif4e, Ncf4, Igkv4-51,
Atp6ap1, Capn2, Kpna2, Wasf1, Gabpb1, Sms, Chmp4b, Kti12, Dsel, Gla, Actg1, Dtd2, BC024978, Gmppb, Bco2, Art1, Cep72, Npcd, Bora, Plxna3, Isg15, Pum2, Thtpa, Tmem59l, Ctso,
Mmp11, Actg2, Gpr85, Klra1, Myl12b, Igkv6-20, Ddb1, Mprip, Ccdc157, Hypk, Gkap1, 2700049A03Rik, Aldh16a1, Fcsk, Elmod2, Nemf, Kit, H1f4, Cd8a, Tesc, AI987944, Trim35, Ly9, Plaur, 1700056E22Rik,
Susd4, Meiosin, H1f8, Usp22, Pdcd7, Trbj1-7, Ern1, Tars3, Exd2, Mtch1, Tyw5, Trim17, Pet117, Fbxo38, Mphosph10, Rfxap, Trim69, Tada2a, Disp3, Spats2, Itga10, Trf, Nfkbib, L3hypdh, 4930558K02Rik,
Lims2, Trim34a, Ffar2, Zbtb7b, Ino80d, Nprl3, Robo3, Cdk6, Hsf1, Rbm47, Sugct, Afg2a, Gm14401, Osgin1, Abhd15, Ndst1, Sys1, Kri1, Rplp0, Rps19bp1, Ufsp2, Trbc1, Gulo, Rab21, Tab2,
Miip, Lgmn, Fxyd6, Lima1, Arhgef37, Eml6, Fam222b, Ttll13, Dhx32, Usp12, Trgv3, Aspm, Hspa2, Utp15, Med25, Gm28557, Crip2, Ccnt1, Mpzl1, Gan, Tpcn2, Arfgap3, Faxc, Nop10, Ccdc87,
Ranbp3, Gyg1, Nfya, Slc4a2, Atp5mf, Selenof, Ccnjl, Plcg2, Ubqln2, Slc25a15, Rsrc2, Rfng, Gch1, Epha1, Rgs19, Atf4, Adck1, Hhip, Cacul1, Dguok, Fabp4, Eif4e3, Lyzl6, Arhgef10l, Pin1,
Mapk14, Il27, Tmsb4x, Scarf2, H60b, P2ry1, Rac2, Aph1b, Hmgb2, Nek2, Susd3, Zfp94, Dnaja3, Arpin, Pcbp1, Dazap2, Zfp280d, Fam72a, Selenoi, Use1, Septin8, Zfp940, Adgre5, Nucleolin, Slfn8,
Phka1, Mad1l1, Wdr7, Pfn1, Armc7, Mettl21a, Fam20b, Ccdc18, Bcl2l12, Mtco1, Oxct1, Cyhr1, Arl8a, Smim35, Ctdp1, Ncoa2, Fryl, Ddn, Sod1, Echdc1, Map1a, Itgb3bp, Trappc2b, Rnps1, Kcnq3,
Ap1s3, Ankrd33b, Tm9sf2, Sirt4, Pwwp3a, Zup1, Ebna1bp2, Ablim1, Gm10717, 9130230L23Rik, Uap1, Msh4, Ticam1, Papln, Dkk4, Knstrn, Gnl3, Prkaca, Mpv17, Myo7a, Nek5, Vwa8, Gstm7, Sdf2, Myo19,
Tent2, Atraid, Polr3a, Aaas, Rin1, Rpl22, Zfp14, N4bp3, Mid1ip1, Zfp428, Msh2, Ptk2, Crybb2, Hcrtr1, Nfyb, Mcm6, Gpatch11, Cacna1c, U2af2, Plaa, Dhx40, A630095N17Rik, Guf1, Elf1, Nap1l4,
Pqbp1, Snrk, Thnsl2, Marf1, Pus10, Igkv12-44, Anks3, Agpat5, F8a, Serpine2, Zfp39, Tbx15, Zfp366, Ptprk, Ifnlr1, Ascl4, Zfp850, Cgrrf1, Prps1, Nup93, Ogfod2, Tmem161b, Dctn1, Sde2, Mrps30
